Lynch syndrome 1
Drosophila melanogaster, Alliance of Genome Resources disease annotations

A Lynch syndrome that has material basis in heterozygous mutations in the MSH2 gene on chromosome 2p21-p16.

Identifier: DOID:0070271
Synonyms: COCA 1; COCA1; Colon cancer, familial nonpolyposis, type 1; FCC1; hereditary non-polyposis colon cancer type 1; hereditary nonpolyposis colorectal cancer, type 1
Parent terms: is a Lynch syndrome
Evidence codes: IEA electronic annotation

Associated genes (1):
- spel1 (spellchecker1): implicated via orthology, IEA based on MSH2 (Hsa)
